# GO0051291 protein heterooligomerization

Organism: Mus musculus
Source: miEAA, miRWalk GO mature

microRNAs (30):
- mmu-let-7b-5p
- mmu-miR-124-3p
- mmu-miR-133a-3p
- mmu-miR-134-5p
- mmu-miR-136-5p
- mmu-miR-140-5p
- mmu-miR-145a-5p
- mmu-miR-149-5p
- mmu-miR-155-5p
- mmu-miR-15a-5p
- mmu-miR-17-5p
- mmu-miR-181a-5p
- mmu-miR-181b-5p
- mmu-miR-19b-3p
- mmu-miR-1a-3p
- mmu-miR-200a-3p
- mmu-miR-223-3p
- mmu-miR-24-3p
- mmu-miR-26a-5p
- mmu-miR-297a-5p
- mmu-miR-301b-3p
- mmu-miR-30e-5p
- mmu-miR-324-3p
- mmu-miR-340-5p
- mmu-miR-362-5p
- mmu-miR-425-5p
- mmu-miR-541-5p
- mmu-miR-758-3p
- mmu-miR-7b-5p
- mmu-miR-9-5p
